Transcription factor: ETS1 (ETS proto-oncogene 1, transcription factor)
Species: Homo sapiens
Database: ChEA3, ReMap ChIP-seq library
Content: genes near the strongest ChIP-seq peaks of the factor, merged over experiments

Putative targets (1454):
CIRBP MIDN CIRBP-AS1 ATP5F1D CBARP FAM174C HOXA7 HOXA3 HOXA6 HOXA10-AS MIR196B HOXA5 HOXA9 NEAT1 FIBP MALAT1 CCDC85B CTSW EFEMP2 NEK8 SNORD4B SNORD42A SNORD4A TLCD1 SNORD42B
HOXA10 RPL23A RAB34 CD151 MIR4530 PPP1R14B ZFP36 HOXA4 PLCB3 PLEKHG2 CRACR2B HOXA-AS3 CFL1 FKBP2 HOXA11-AS FOSL1 TRIM41 MIR4638 POLR2L IER2 STX10 TSPAN4 PNPLA2 GPR137 HOXA11
JUNB TRIM7 PHF23 PROCA1 MIR612 MUS81 MIR5684 GABARAP DVL2 SERPINE1 FTL VEGFB RHOF SNORA52 LINC01089 EFNA2 SETD1B PIDD1 RPLP2 MIR23A MIR27A ACTB MIR24-2 ERF HOXB3
HOXB6 TRAF4 CKS1B SHC1 MIR4258 DNAJC4 PER1 FLAD1 MIR324 ELP5 MIR6883 AURKB HOXB5 BORCS6 CTDNEP1 KLF16 LINC01962 LENEP PRDX2 LINC00324 GSK3A DLG4 HOXB8 CCDC106 FASTK
CIC TRPT1 TMUB1 NUDT22 VAMP2 H4C5 H2AC7 H2BC7 ZBTB7B H3C4 ZFP36L1 AGAP3 MIR661 BAD ARHGDIA ACADVL HSPG2 TMEM107 EEF1G EPHA2 ZNF213-AS1 ZNF581 SNORD96A BAX H2BC8
H2AC8 ZNF580 HES7 PLXND1 SNORD118 HOXB4 H3C2 MIR10A SNORD95 H2AC4 GYS1 U2AF2 HOXA-AS2 PFN1 ENO3 MED29 RUVBL2 PAF1 MIR6747 CHMP2A PYGO2 SCYL1 H4C2 UBE2M MZF1-AS1
UBC RNASEH2A H4C13 H3C11 CDK5 PTBP1 ANKRD13B P4HB ZNF213 AHNAK GADD45B BTBD19 MIR5188 DYNLT4 GIT1 H4C4 SLC4A2 MIR6807 H3C12 H2AC17 ALOXE3 H2BC17 H1-5 VASP JMJD8
ABHD17A SNORD32A SNORD33 SNORD34 SNORD35A RTN2 RPS16 TMEM88 H3C6 ANAPC11 RPL13A RPS11 ALYREF SUPT5H REXO1 WDR24 SLC25A22 SOCS3 STUB1 SNORD35B MIR126 PLK3 TUSC2 TRIM28 TCEA2
SOX18 H4C1 RN7SL525P H2AC16 CYB5D1 PPM1N PTMA HYAL2 H2BC3 RACK1 EGFL7 UPK2 SLC25A11 PANO1 BCL9L RNF167 H3C3 MIR1469 TUT1 TUBB4B H3C1 MIR1244-1 HSP90AB1 HOXA2 KCNK4
AP1S1 KDM6B MIR4745 PRRT2 NOXO1 GFER ACTG1 MIR150 SH2B3 RASSF1-AS1 RARA-AS1 PAGR1 LINC01775 TBL3 RHBDL1 HOXB9 SYNGR3 RNU7-26P NANOS3 HMGN4 MIR4492 HIC1 ZNF784 MIR6737 FSCN1
CLDN7 MAZ CRTC2 KLF6 BCL2L12 IRF3 TOR4A RASIP1 H3C10 RNF151 FBXL16 LINC01836 H4C9 NACC1 MIR3188 CIMIP2A ZBTB45 TNFRSF1A JUND NELFB SNORA78 ERCC1 SNHG9 RPS2 CREB3L4
STPG3-AS1 H2AC13 MIR4647 TRMT1 NPB ZNF598 NPW H2BC13 LAMA5 H2AC14 RASSF1 AGPAT2 STPG3 H2BC14 ZMYND10-AS1 SLC39A1 FSCN2 H1-1 H2AC11 TRIM8 RN7SL752P MTA2 ATF4 RPL10 H2BC11
MKNK2 C11orf68 MIR212 EMD TNRC18 DRAP1 ASIC3 MIR132 H2BC12 RN7SL391P SNORA64 SLC34A3 MIR4740 MVP H1-3 H2AC12 PPP1R9B SNORA70 NR2F2-AS1 MIR3143 BAHCC1 RHOT2 SNORA10 PRMT1 RN7SL236P
RN7SL219P MZF1 HOXB-AS4 SSBP4 FCGRT METRN FLT3LG H4C12 SPAG7 SLC35B2 H4C11 ID3 RNU5E-6P FLNA IZUMO1 RNF224 EHBP1L1 ANXA2R RN7SL688P HOTTIP CYSRT1 HEXIM1 LMNB2 MRPL24 ESYT1
H2BC15 ZC3H10 FASN H2AC15 FBXL18 NR2F2 PBXIP1 FAM89B CCND1 TMEM91 PIM3 PTOV1-AS2 ZFP36L2 DUS1L ROM1 MIR6864 LASP1 PRCC RNF208 RPL41 THBS1 EML3 NHERF2 ANTKMT FBXL19
RNU7-1 FBXL19-AS1 MIR6835 CATSPERZ BCL6B ID1 ZNRD2 ZNRD2-DT LINC01126 MIR4653 HSD17B1 MIR6865 GAPDH MYL6B AP4M1 PTPN6 C12orf57 MCM7 MIR6821 ZMYND10 H2BC6 HMGA1 FERMT3 HYAL1 HNRNPL
RNU6-2 WBP2 FOSB TGFB1 TMEM259 MAP3K11 SLC16A3 NRARP BEST4 NDUFB10 DBN1 CCDC97 MIR3193 PCNX3 MIR497HG MIR4749 DUSP1 BHLHE40-AS1 CNN2 PGS1 RN7SL619P H2AX COASY MYL6 HOXA13
MIR6088 PPP1R35 MIR497 CYC1 MIR195 TRIM47 WDR74 RNU2-2 H4C6 MAF1 MIR106B BHLHE40 H1-2 MIR93 MIR25 ZNF205 PLCD3 HMBS PTOV1-AS1 MAMSTR MIR5088 KCNK7 TBC1D17 NAGLU MIR6787
H2BC5 NOTCH1 ACBD4 NALT1 MIR4674 PTOV1 GP1BA LAMA5-AS1 RPS19BP1 JTB CYB561D2 OVCA2 HOXA1 CEND1 BBC3 TRAF7 SNHG19 NPRL2 SNORD60 ESRRA DENND4B PCYT2 BACC1 PNKP CREB3
TLN1 SMIM29 AKT1S1 MIR6853 RPL3L HOTAIRM1 MIR196A1 TFAP4 RNU6-927P H1-4 MIR3187 ZNF526 SLC16A13 MIR191 COPS6 NDUFAF3 MIR425 DEDD2 NR1D1 MYO1C PPP4C DALRD3 STX5 LMNA SIPA1
MIR4690 CNPY4 ZNF512B TAF6 PSD WDR97 MLX CRIP1 IQCN PPP1R13L DIPK1B POLR1G ALDOA C20orf204 H4C8 SNORD37 SNORD22 SKI CCNL2 SHARPIN PDLIM7 IFFO1 DDA1 MEX3A LRRC25
FAM131A SNORD30 UCKL1 FBXL15 ABHD8 HOXB7 B3GAT3 EEF2 MGAT4B BEST2 MAFG SIRT7 ISG20L2 MILIP ZNF865 TEDC1 C2CD2L SNORD28 MIR3190 RNASEK-C17orf49 SQSTM1 MRPL53 SNORD27 PRR7-AS1 MIR4505
METTL25B C8orf58 MIR21 NFKBIE PLAU SNORD26 FUT1 FAAP20 RNASEK SNORD25 MOGS PSENEN ALOX12-AS1 U2AF1L4 TNS2 ABCB8 SNORA48 SNHG1 HOXD3 FGF21 ATG9B IGFLR1 SLC3A2 HOXD-AS2 EIF4A1
HAGHL CCDC78 SNORD10 MIR3960 CDK9 PRR7 SCAMP4 MAFK HOXD8 SNORA67 LINC00963 HNRNPF ADAT3 RN7SL657P RFNG TAF10 ACTN4 MIR6786 CD68 MRPL12 MCAM JUN FBRS SH2D3C VPS9D1-AS1
JUN-DT TTC31 ZCWPW1 MIR6757 CCDC142 GALE ZNF276 CLCF1 MEPCE TAFAZZIN GPAA1 SPACDR HEXIM2 MRPL20 VPS9D1 DBP LIN37 ZBTB7A ARL16 GPS1 NDOR1 GATA3 TMEM203 MPG UCKL1-AS1
GATA3-AS1 ANO8 GTPBP3 HGS SPATA2L RHBDF1 LTBP3 PDGFB PRR14 SNORA17A RNU6-450P WBP1 GRIN2D SCAF1 SNORD66 DNASE1L1 DUSP5 EHD1 PRR34 THOC6 CDC42BPG ABHD15 MIR200CHG HCFC1R1 MIRLET7BHG
TGM2 GANAB CLDN6 SAMD10 SNORA57 CSKMT H4C7 PRR34-AS1 C11orf98 FIZ1 MPDU1 UQCC3 TPRN ORAI3 SNHG7 DLGAP1-AS2 ISYNA1 SGCA MIR200C SNORD36C SEPTIN1 CRIP2 SNORD36A TULP2 LBHD1
PIEZO1 SNORD36B NUCB1 INTS5 SNORD24 DAPK3 SPRY4-AS1 WDR90 KDELR1 TPP1 MIR141 ADM5 SAMD14 PFAS RPL7A MED22 RNU6-118P LYPLA2 CCAR2 TNFRSF12A PPP1R15A VPS11 MATCAP1 TRIP6 INO80B-WBP1
FPGS CCDC9 INO80B HCG11 MIR6847 RPL18 EPN1 SNORD38A GBA2 MIR6875 RGP1 RNU6-384P PRPF6 TNPO2 MBLAC1 ZNF3 FRMD8 SPHK2 CTC1 TBX6 PPOX B4GALT3 RPL8 MIR3189 RNF181
FHOD1 SURF2 VGF MIR6850 EXOC3L1 MIR4489 RARA MIR935 SURF1 SPRY4 ZNF771 CCDC57 C1orf35 NXF1 HOXD9 SNORD3J IER5L ZNF524 H2AC6 LYL1 VIM-AS1 TP53I13 RRAS ABCA7 NOS3
UNC13D H2BC4 E2F4 RNU6-1238P PXN LINC01977 EXOSC4 USP39 ZNF517 TRIB1 SNORD46 VIM RECQL4 LRRC14 SLC50A1 UBXN1 CTF1 TMEM150A TM7SF2 HYAL3 NAA80 MEF2D IMPDH2 ABALON PSMC5
RN7SL34P USP21 DPM3 CDT1 BCL3 MRPL55 ZNHIT2 SLC9A5 SNORD55 H3C7 SLC33A2 CALR KRT7 FAM78A FOSL2 RN7SKP239 MSL1 CBX8 MIR3620 SLC38A2 DLGAP1-AS1 PA2G4 CUEDC2 MIR192 TMEM208
SYT5 FBXL9P DCXR MIR6756 FTSJ3 ZNF513 FAAP100 ADM MIR6515 ILK BCL2L1 DDIT4-AS1 SLC16A11 MIR301B MIR6886 RRP8 MIR130B MIR194-2 RPS8 HOXB-AS2 SNORA73B TRIR SRRT SLC12A9-AS1 VAMP5
SOX12 GET3 RPS21 MIR1229 H2AC21 BOLA1 KIF22 CLDN9 B9D2 SNX17 EIF2B4 SLC29A1 H2BC9 BCL7C SNORA73A DDIT4 PLEC GPX4 SETD1A NDUFS2 DPAGT1 CPT1C ZNF34 GRIN3B MIR6514
H2AC20 RAC3 CA11 TMEM223 PNPLA6 LBX2-AS1 TMEM151B NOL3 POLR2E AMPD3 TRIM52 SEMA4A MIEF1 OST4 H2BC21 ARID3A RN7SL600P BTBD2 MIR4750 TRIM52-AS1 RAD23A TOB2 SLC2A4 LBX2 DLL4
POLD4 RAB13 NOP2 ADAMTSL4-AS1 RNF26 RN7SL473P ADAMTS4 MIR6782 MMP14 AURKAIP1 FARSA MCOLN1 PIH1D1 SNHG3 KRTCAP2 MIR4754 RCC1 RPS5 TMEM129 MIR6748 LSM4 TACC3 WDR6 MIR6738 EIF4G1
TRIM46 TMEM179B TMEM115 MIR762 SCARNA12 CAPNS1 MDP1 RNU6-993P SENP3-EIF4A1 MIR10B ALDH16A1 DHDH CHMP4A UBTF MIR6813 SACK1E ELMO3 MCL1 ZNF837 PSMC3IP TBC1D10C PLEKHA4 MRPL49 METTL23 JMJD6
MINCR OAZ1 PIGO JSRP1 H2BC10 NAB2 HOXD4 MIR3619 CENPX LINC00677 FAU MIR194-2HG TLCD3B LRRC45 FANCG SDF2L1 LRRN4CL MIR328 TRMT112 PRDX5 H3C8 TNFAIP2 DPH1 MYEOV SENP3
LINC01971 SNORD41 ABHD14B ACY1 PGF NEMP1 CARS2 GPT MRPL34 ATN1 LINC00899 PRKCG LRRC24 E4F1 ING1 MIR6852 IFRD2 NR2F6 IRF2BP1 ITGA3 RNU6-416P RN7SL395P HYOU1 EMILIN1 CDH5
PCBP2-OT1 ZNF48 PPM1F KISS1R HM13-AS1 PTPRCAP BCAR1 MSMP TPGS1 RENBP SLC25A10 RPL23 PPIL2 RAB1B FHL3 LINC01730 NOP53 CACNG6 RPS6KB2-AS1 SLBP NOC2L RNU6-502P C2orf68 EFNA1 C10orf55
KRT7-AS PCGF1 KLHL17 MICOS13 ATXN7L3 PYCR1 UFC1 PGP UTP11 DOK3 RPS6KB2 HSD11B1L IRF2BPL FARSA-AS1 EPHB4 APRT SMARCD2 ECH1 PDLIM2 MFSD11 GPS2 KAZALD1 MYC CAVIN1 MYMX
SLC25A45 MIR181C DAZAP1 YPEL3 NR4A1 CSRNP1 MIR1908 CORO1B SOX15 CTDSP1 KMT2B TSC2 HSF4 TPI1 ZSCAN10 MIR636 MIR92B MYADM MDS2 NEDD8-MDP1 GMPR2 NEDD8 FAM43A SNX33 BABAM1
MIR181D TSSK4 TMEM134 SBF2 RXFP4 ZBTB35 AGBL5-IT1 CDK4 MUC1 MARCHF9 SNORA21 SLC12A9 BRICD5 MIR146B STK40 NTHL1 FBXW9 VKORC1 ROBO4 KLF2 GJD3 SERTAD1 GATD1 SEMA3F-AS1 LSG1
GASAL1 THAP11 HES1 ABHD14A-ACY1 ARF1 ARMC7 STOML2 SNORA80C SRSF2 ZNF358 UNC45A LTC4S C8orf82 IMP3 UFSP1 GAPLINC DUSP6 GRAMD1A RNF225 R3HDM4 DNASE1L2 KRT86 KCTD2 GUK1 PCBP4
RNA5SP296 PHB2 PLPPR3 ZCCHC3 SEMA3F GNG3 HSPB6 BCKDK ABHD16B PCBP2 ZNF696 BCOR CNIH2 PROSER3 EMG1 CYP27B1 TAF6L MIR8085 CASC11 LINC02288 MRPL52 HDGF PRR19 SLC7A7 CBX4
RCN3 EIF5A CDC25B CENPB RNU6-362P SPTAN1 MAT2A RTKN KLF9 ANKLE1 GLB1L STK16 USHBP1 SMARCC2 TPD52L2 NRSN2 RN7SL126P BSCL2 HDDC3 CARNS1 CD79A ENG TLX2 RPS15 ZNF7
CALM1 SIX5 FOXC2-AS1 FOXC2 C1QTNF5 ACVRL1 EEF1AKMT3 NUTF2 TPM2 NRSN2-AS1 ANKRD13D HCFC1-AS1 MIR26B APC2 VCP PLEKHN1 SPRYD3 MNT MIR6775 ACTN1 LRRC23 TNFSF13 HNRNPUL1 PPP1CA GDF15
PRR29-AS1 ANKMY1 NAA10 IRF2BP2 MIR6827 STIP1 ARHGAP4 LINC02166 ACTN1-DT RASA3 DNAAF3 ZNF646 ZNF668 MIR6798 SHB SNORD83B DCST2 DCST1 PHF13 GLI4 LINC00592 RNPEPL1 LINC02874 RNU4-2 NUCB1-AS1
C9orf50 PRSS53 CRK MIF4GD CD63 MYADML2 ARHGEF1 RGS19 ZSWIM4 SNORA21B METTL1 MIR6797 TM9SF1 ABHD14A SNORD83A SLC27A5 CENPT GGCX VAMP8 BICDL2 PRR29 OXLD1 DM1-AS NTMT1 SERTAD3
JUP TRADD TRIB3 ATP6V0B RAB26 TUBB3 VPS28 RPL29 OPRL1 AIP RNU4-1 ZNF764 ANKZF1 GJC2 HCFC1 ATG9A SFXN3 FBXL8 PDZD7 CCDC137 MIR6893 ENTPD2 LINC02560 KLHL21 KHK
TONSL-AS1 SAPCD2 POLR2I RPS27 SMAD3 MYL11 MIR6800 DPH2 MCRIP2 CCDC107 MIR4321 RNASE4 PLEKHH3 MIR6750 CORO6 PAFAH1B3 GTF3C2 DDIT3 ANG RDH5 ZSWIM8 MBD6 DEPP1 CHCHD1 TMEM187
HOXB-AS3 TSC22D4 TONSL GGA3 TUBA4B MRPL58 HNRNPUL2-BSCL2 CLMAT3 HNRNPUL2 ZNF628 CASKIN1 METTL26 ABCB6 CCN1 GAMT TTC9C MIR647 NPDC1 CSNK1D MLST8 HSPB1 SNX32 AMOTL2 TBC1D10B MTX1
ZNF584 ZYX AMH CABP4 NFKB2 MRPS7 MIR616 ZMYND8 PXN-AS1 GPR152 STK11 RPLP0 SURF6 THBS3 MIR6892 MGRN1 THAP7-AS1 LINC01816 NDUFS8 CLCN2 RN7SL22P LZTS2 POLR2H THAP7 PLXNB2
RINL SAMD11 LEMD2 SREBF1 ABHD15-AS1 DDX41 FADS1 SNORD43 SPEF1 OR6S1 MIR4672 KANK3 KPNB1 POLR2G ESAM ZNF688 CCDC116 YBX2 RN7SL573P UBALD1 NAT14 TBCB DMPK B4GALT2 ZNF689
AGBL5-AS1 ARRB1 PITPNM1 KYAT1 CA9 DDAH1 RAI1 OR2B2 ZNF436-AS1 SCRT1 RNU6-510P GADD45GIP1 IPO4 GREP1 OR1F1 PLEKHG6 TRIP10 MIR4673 FOXL1 ZNF436 MIR7113 USP5 TRIM65 SNORD23 ZNF416
ODAD1 MIR6752 LRRC8A CDCA3 MIR6822 GPR108 SF3A3 SEMA3B-AS1 YIF1A SLC35G6 NT5C JADE2 MYH9 ARHGEF39 COQ8B INF2 SEMA3B KHDC4 ZIK1 ITPKC ANXA2 BRSK1 NR4A2 HOXD10 ITGA7
BLOC1S1 AP5S1 RTN4RL1 MIR4691 CD9 MIR1181 DGAT1 ZDHHC5 PKM DDX39A TPM4 HSPBP1 TNNI3 KLC2 EMP3 RHOC MIR6791 EXOC3L4 TMEM184A PITHD1 OGFOD2 NEURL4 DUSP28 CAMTA2 ELOA-AS1
ICAM1 MIR1914 CXXC5-AS1 SNUPN VSIG2 RPL3 GRK2 MIR6751 MAP3K12 IER5 PTPRH E2F3 SBNO2 NARF ARID5A TOR2A ZNF530 RN7SL566P MAP4K2 RPL35 ARPC5L YDJC RNASE11 AGAP2 ARHGAP45
NBEAL2 CIAO3 DQX1 TNFRSF6B
